# MP_ABSENT_INTERPARIETAL_BONE

Organism: Mus musculus
Source: MSigDB 2026.2.Mm, Mammalian Phenotype Ontology

absence of the bone of the cranium that lies above and anterior to the occipital bone in some mammals

Members (10):
- Alx1 (ALX homeobox 1)
- Apaf1 (apoptotic peptidase activating factor 1)
- Gtf2ird1 (general transcription factor II I repeat domain-containing 1)
- Hectd1 (HECT domain E3 ubiquitin protein ligase 1)
- Hhat (hedgehog acyltransferase)
- Scube1 (signal peptide, CUB domain, EGF-like 1)
- Ski (ski proto-oncogene)
- Sp8 (trans-acting transcription factor 8)
- Tcof1 (treacle ribosome biogenesis factor 1)
- Tfap2a (transcription factor AP-2, alpha)

Exact source: MP:0004383
